# sperm mitochondrion organization

Organism: Sus scrofa
Source: Gene Ontology annotations
Aspect: biological process
Evidence codes: IBA biological aspect of ancestor; IEA electronic annotation

A process that is carried out at the cellular level which results in the assembly, arrangement of constituent parts, or disassembly of sperm mitochondria; the process in which they take on their characteristic morphology; they are flattened, elongated, and arranged circumferentially into a tight helical coil around the tail-dense fibers of the mature sperm.

Genes annotated directly (1):
- SPATA19 (spermatogenesis associated 19): involved in, IBA; IEA

Identifier: GO:0030382
Synonyms: sperm mitochondria organisation
Parent terms: is a mitochondrion organization
